CLMN (Homo sapiens): relations recorded in MSigDB transcription factor motif sets

CLMN has its expression controlled by ELK1; ETV7; GABPA; GABPB1; GABPB2; GFI1; NKX2-1.